Organism: Homo sapiens
Source: Orphanet rare diseases and associated genes

Associated genes (2):
- PITX2 (paired like homeodomain 2): disease-causing germline mutation(s), PMID:19513095 PMID:24433355
- FOXC1 (forkhead box C1): disease-causing germline mutation(s), PMID:9620769 PMID:11170889

Disease: Rieger anomaly
Rieger's anomaly is a congenital ocular defect caused by anterior segment dysgenesis and is characterized by severe anterior chamber deformity with prominent strands and marked atrophy of the iris stroma, with hole or pseudo-hole formation and corectopia. The term covers the association of these iris and pupil anomalies with the features of Axenfeld’s anomaly.
Identifier: ORPHA:91483
Parent terms: is a Anterior segment developmental anomaly without extraocular manifestations
